Disease: Proteus syndrome
Species: Homo sapiens
Database: Orphanet rare diseases and associated genes
Description: A rare complex overgrowth syndrome characterized by progressive overgrowth of the skeleton, skin, adipose, and central nervous systems.
Identifier: ORPHA:744
Parent terms: is a Overgrowth or tall stature syndrome with skeletal involvement; is a Overgrowth syndrome; is a Syndrome or malformation associated with head and neck malformations; is a Syndromic combined vascular malformation; is a Rare genetic nevus; is a Neurocutaneous syndrome with epilepsy; is a Genetic syndrome or malformation associated with head and neck malformations; is a Genetic complex vascular malformation with associated anomalies; is a Rare nevus

Associated genes (1):
- AKT1 (AKT serine/threonine kinase 1): disease-causing somatic mutation(s), PMID:21793738
